Organism: Drosophila melanogaster
Source: FlyBase phenotype annotations (phenotypic class, or the anatomical structure affected)

Genes whose perturbation gives this phenotype (1):
- Ptp69D (Protein tyrosine phosphatase 69D): Ptp69D<D1689> (somatic clone, third instar larval stage) PMID:18356078

Phenotype: spur of larval mushroom body
Synaptic neuropil domain of the larval mushroom body, that is a small protrusion, lateral to the anterior pedunculus.
Identifier: FBbt:00110186
Synonyms: larval lower peduncle; larval lower pedunculus; MB-S
Parent terms: is a mushroom body spur; part of embryonic/larval mushroom body
